# Snf2-like chromatin remodelers (SNF2)

Organism: Drosophila melanogaster
Source: FlyBase gene groups

Members (16):
Iswi, Mi-2, XNP, Ino80, Chd1, dom, Etl1, CG4049, Hel89B, okr, kis, brm, lds, CG10445, Chd3, CG7376

Identifier: FBgg0001587
Parent terms: subgroup of Atpases (ATPASE)
